microRNA: mmu-miR-485-5p
Species: Mus musculus
Database: DIANA-TarBase v9

Targets supported by HITS-CLIP (20):
- Cdk5rap3 (CDK5 regulatory subunit associated protein 3)
- Sema6d (sema domain, transmembrane domain (TM), and cytoplasmic domain, (semaphorin) 6D)
- Rbm7 (RNA binding motif protein 7)
- Stat2 (signal transducer and activator of transcription 2)
- Gata3 (GATA binding protein 3)
- Anxa7 (annexin A7)
- Skp2 (S-phase kinase-associated protein 2)
- Far1 (fatty acyl CoA reductase 1)
- Dek (DEK proto-oncogene)
- Reep4 (receptor accessory protein 4)
- Carmil1 (capping protein regulator and myosin 1 linker 1)
- Ccnd1 (cyclin D1)
- Npat (nuclear protein in the AT region)
- Itgb3 (integrin beta 3)
- Eif3b (eukaryotic translation initiation factor 3, subunit B)
- Il13 (interleukin 13)
- Plagl2 (pleiomorphic adenoma gene-like 2)
- Kpna6 (karyopherin subunit alpha 6)
- Spcs3 (signal peptidase complex subunit 3 homolog (S. cerevisiae))
- H1f0 (H1.0 linker histone)
